microcephaly-micromelia syndrome
Drosophila melanogaster, Alliance of Genome Resources disease annotations

A syndrome that is characterized by intrauterine growth retardation (IUGR), marked microcephaly, craniosynostosis, and severe malformation of the limbs, especially the arms and that has material basis in homozygous mutation in the DONSON gene on chromosome 21q22. Biallelic mutation in the DONSON gene can also cause microcephaly, short stature, and limb abnormalities, a less severe disorder.

Identifier: DOID:0081432
Parent terms: is a microcephaly; is a syndrome; is a osteochondrodysplasia
Evidence codes: IEA electronic annotation

Associated genes (1):
- hd (humpty dumpty): implicated via orthology, IEA based on DONSON (Hsa)
